Compound: PD005378
Species: Homo sapiens
Database: Probes & Drugs

Targets (8):
- ADAM17 (ADAM metallopeptidase domain 17): biochemical pActivity 5.37
- LEF: biochemical pActivity 7.44
- MME (membrane metalloendopeptidase): biochemical pActivity 5.03
- MMP1 (matrix metallopeptidase 1): biochemical pActivity 5.66
- MMP14 (matrix metallopeptidase 14): biochemical pActivity 5.19
- MMP2 (matrix metallopeptidase 2): biochemical pActivity 5.7
- MMP3 (matrix metallopeptidase 3): biochemical pActivity 5.85
- MMP9 (matrix metallopeptidase 9): biochemical pActivity 5.7
